Gene set: activation of immune response (GO:0002253)
Species: Danio rerio
Database: FishEnrichr library GO Biological Process GeneRIF
Set type: genes linked to the term through PubMed papers that mention both

Genes (10):
- tlr7 (toll-like receptor 7)
- mstnb (myostatin b)
- tlr2 (toll-like receptor 2)
- foxq1b (forkhead box Q1b)
- rag1 (recombination activating 1)
- tlr3 (toll-like receptor 3)
- tlr1 (toll-like receptor 1)
- mstna (myostatin a)
- foxq1a (forkhead box Q1a)
- tlr8
